Organism: Mus musculus
Source: miEAA, miRTarBase mature

microRNAs (3):
mmu-miR-181a-5p, mmu-miR-26a-5p, mmu-miR-448-5p

microRNA set: Tbr1
